# induced pharyngeal pumping variant

Organism: Caenorhabditis elegans
Source: WormBase phenotype annotations

Pharyngeal pumping is not influenced by treatment with specific compounds (eg: serotonin) in the same manner as control animals.

Genes whose perturbation gives this phenotype (8):
- unc-31 (Calcium-dependent secretion activator): (allele) WBPaper00045598
- egl-21 (Carboxypeptidase E): (allele) WBPaper00045598
- unc-17 (Vesicular acetylcholine transporter unc-17): (allele) WBPaper00045312
- eat-2 (Neuronal acetylcholine receptor subunit eat-2): (allele) WBPaper00045312
- hid-1 (Protein HID1): (allele) WBPaper00045598
- cha-1 (Choline O-acetyltransferase): (allele) WBPaper00045312
- eat-18 (uncharacterized protein): (allele) WBPaper00045312
- gar-3 (Muscarinic acetylcholine receptor gar-3): (allele) WBPaper00045312

Further genes annotated to more specific terms (7):
- acy-1 (adenylate cyclase)
- egl-30 (Guanine nucleotide-binding protein subunit alpha)
- egl-8 (1-phosphatidylinositol 4,5-bisphosphate phosphodiesterase;1-phosphatidylinositol 4,5-bisphosphate phosphodiesterase beta egl-8;Phosphoinositide phospholipase C)
- gon-14 (HAT C-terminal dimerization domain-containing protein)
- ser-1 (G-protein coupled receptors family 1 profile domain-containing protein)
- ser-3 (G-protein coupled receptors family 1 profile domain-containing protein)
- ser-7 (G-protein coupled receptors family 1 profile domain-containing protein)

Identifier: WBPhenotype:0001285
Parent terms: is a pharyngeal pumping rate variant
Child terms with annotated genes: serotonin induced pumping variant (7)
